social behavior
Rattus norvegicus, Gene Ontology annotations

Behavior directed towards society, or taking place between members of the same species. Occurs predominantly, or only, in individuals that are part of a group.

Identifier: GO:0035176
Synonyms: social behaviour
Parent terms: is a behavior; is a biological process involved in intraspecies interaction between organisms
Aspect: biological process
Evidence codes: IDA direct assay; IEA electronic annotation; IEP expression pattern; IMP mutant phenotype; ISO sequence orthology; ISS sequence or structural similarity

Genes annotated directly (27):
- Nlgn3 (neuroligin 3): acts upstream of or within, ISO | involved in, ISS; ISO
- Mtor (mechanistic target of rapamycin kinase): involved in, IMP PMID:23027611
- Dlg4 (discs large MAGUK scaffold protein 4): involved in, ISS; ISO
- Mecp2 (methyl CpG binding protein 2): acts upstream of or within, ISO | involved in, IMP PMID:18614683; IMP PMID:27313794; IEA
- Nlgn2 (neuroligin 2): involved in, IMP PMID:18550748
- Shank2 (SH3 and multiple ankyrin repeat domains 2): involved in, IMP PMID:29970986; ISS; ISO
- Drd1 (dopamine receptor D1): involved in, IMP PMID:21557291
- Oxtr (oxytocin receptor): involved in, IMP PMID:17383105; IEA; ISO
- Ucn (urocortin): involved in, IDA PMID:16488545
- Shank3 (SH3 and multiple ankyrin repeat domains 3): acts upstream of or within, ISO | involved in, ISS; ISO
- Gad1 (glutamate decarboxylase 1): acts upstream of or within, ISO | involved in, IMP PMID:33293518
- Reln (reelin): involved in, IEP PMID:20035841
- Oprm1 (opioid receptor, mu 1): involved in, IMP PMID:32388931
- Grpr (gastrin releasing peptide receptor): involved in, IMP PMID:17097693; ISS; IEA; ISO
- Trem2 (triggering receptor expressed on myeloid cells 2): acts upstream of positive effect, ISO | involved in, IEA
- Avpr1a (arginine vasopressin receptor 1A): involved in, IDA PMID:12887422; IEP PMID:16154572
- Tsc2 (TSC complex subunit 2): involved in, IMP PMID:20927644
- Oxt (oxytocin/neurophysin I prepropeptide): involved in, IDA PMID:17540347; IEA; ISO
- Th (tyrosine hydroxylase): involved in, IEP PMID:15345906
- Avp (arginine vasopressin): involved in, IMP PMID:18786571; IEA
- Pnmt (phenylethanolamine-N-methyltransferase): involved in, IEP PMID:15345906
- Septin5 (septin 5): involved in, ISS; ISO
- Grid1 (glutamate ionotropic receptor delta type subunit 1): involved in, ISS; IEA; ISO
- Il1b (interleukin 1 beta): involved in, IMP PMID:9831177
- Npas4 (neuronal PAS domain protein 4): involved in, ISS; IEA; ISO
- Atxn1 (ataxin 1): involved in, ISS; ISO
- Dbh (dopamine beta-hydroxylase): involved in, IEP PMID:15345906

Genes annotated directly: acts upstream of or within, ISO (33):
- Kalrn (kalirin, RhoGEF kinase)
- Grin1 (glutamate ionotropic receptor NMDA type subunit 1)
- Negr1 (neuronal growth regulator 1)
- Chd8 (chromodomain helicase DNA binding protein 8)
- Vps13a (vacuolar protein sorting 13 homolog A)
- Efr3b (EFR3 homolog B)
- Tbx1 (T-box transcription factor 1)
- Gabrb3 (gamma-aminobutyric acid type A receptor subunit beta 3)
- Cln8 (CLN8, transmembrane ER and ERGIC protein)
- Cntnap3 (contactin associated protein family member 3)
- Pianp (PILR alpha associated neural protein)
- Dvl1 (dishevelled segment polarity protein 1)
- Chrnb2 (cholinergic receptor nicotinic beta 2 subunit)
- Gnb1l (G protein subunit beta 1 like)
- Ankrd11 (ankyrin repeat domain 11)
- Nfix (nuclear factor I X)
- Htt (huntingtin)
- Kcnq2 (potassium voltage-gated channel subfamily Q member 2)
- Ccdc28b (coiled coil domain containing 28B)
- Dscam (DS cell adhesion molecule)
- Ext1 (exostosin glycosyltransferase 1)
- Caps2 (calcyphosine 2)
- Vps13b (vacuolar protein sorting 13 homolog B)
- Atp1a3 (ATPase Na+/K+ transporting subunit alpha 3)
- Ulk4 (unc-51 like kinase 4)
- Gng8 (G protein subunit gamma 8)
- Pcm1 (pericentriolar material 1)
- Bbs4 (Bardet-Biedl syndrome 4)
- Brinp1 (BMP/retinoic acid inducible neural specific 1)
- Nr2e1 (nuclear receptor subfamily 2, group E, member 1)
- Mkks (MKKS centrosomal shuttling protein)
- Garem2 (GRB2 associated regulator of MAPK1 subtype 2)
- Brinp3 (BMP/retinoic acid inducible neural specific 3)

Genes annotated directly: involved in, IEA; ISO (8):
- Atxn1l (ataxin 1 like)
- Cntnap2 (contactin associated protein 2)
- Crh (corticotropin releasing hormone)
- Eif4ebp2 (eukaryotic translation initiation factor 4E binding protein 2)
- En1 (engrailed homeobox 1)
- Mapk8ip2 (mitogen-activated protein kinase 8 interacting protein 2)
- Ptchd1 (patched domain containing 1)
- Shank1 (SH3 and multiple ankyrin repeat domains 1)

Genes annotated directly: involved in, ISO (10):
Kcnq1, Grp, Pten, Cic, Nrxn3, Nrxn1, Rptor, Fmr1, Nrxn2, Cx3cr1
